Disease: osteoporosis-pseudoglioma syndrome
Species: Rattus norvegicus
Database: Alliance of Genome Resources disease annotations
Description: A syndrome characterized by congenital or infancy-onset blindness, very low bone mass, decreased trabecular bone volume, severe juvenile-onset osteoporosis and spontaneous fractures, pseudoglioma, microphthalmia that has material basis in homozygous or compound heterozygous mutation in the LRP5 gene on chromosome 11q13.
Identifier: DOID:0060849
Synonyms: ocular form of osteogenesis imperfecta; OPPG; OPS; osteogenesis imperfecta, ocular form; osteoporosis with pseudoglioma; pseudoglioma with bone fragility
Parent terms: is a autosomal recessive disease; is a osteogenesis imperfecta; is a syndrome
Evidence codes: IEA electronic annotation

Associated genes (1):
- Lrp5 (LDL receptor related protein 5): implicated via orthology, IEA based on LRP5 (Hsa), Lrp5 (Mmu)
